Organism: Macaca mulatta
Source: Gene Ontology annotations
Aspect: biological process
Evidence codes: IBA biological aspect of ancestor; IEA electronic annotation

Genes annotated directly (2):
- ERCC1: involved in, IBA
- XPA (XPA, DNA damage recognition and repair factor): involved in, IBA

Genes annotated directly: involved in, IEA (7):
A0A1I7Q488, ACTR5, CUL4B, DDB1, INO80, SIRT1, XPC

Further genes annotated to more specific terms (1):
- POLD3 (DNA polymerase delta 3, accessory subunit)

GO term: UV-damage excision repair
A DNA repair process that is initiated by an endonuclease that introduces a single-strand incision immediately 5' of a UV-induced damage site. UV-damage excision repair acts on both cyclobutane pyrimidine dimers (CPDs) and pyrimidine-pyrimidone 6-4 photoproducts (6-4PPs).
Identifier: GO:0070914
Synonyms: UV-damaged DNA endonuclease-dependent excision repair; UVDE-dependent excision repair; UVER
Parent terms: is a DNA repair; is a cellular response to UV
Child terms with annotated genes: DNA synthesis involved in UV-damage excision repair (1)
